Organism: Rattus norvegicus
Source: Alliance of Genome Resources disease annotations
Evidence codes: IEA electronic annotation

Associated genes (1):
- Plk4 (polo-like kinase 4): implicated via orthology, IEA based on PLK4 (Hsa)

Disease: microcephaly and chorioretinopathy 2
A syndrome that is characterized by delayed psychomotor development, visual impairment, and short stature and has material basis in homozygous mutation in the PLK4 gene.
Identifier: DOID:0080106
Synonyms: MCCRP2; Microcephaly and Chorioretinopathy, Autosomal Recessive, 2
Parent terms: is a autosomal recessive disease; is a Microcephaly and Chorioretinopathy
